phosphatidylinositol-5-phosphate phosphatase activity
Gallus gallus, Gene Ontology annotations

Catalysis of the reaction: a 1,2-diacyl-sn-glycero-3-phospho-(1D-myo-inositol-5-phosphate) + H2O = a 1,2-diacyl-sn-glycero-3-phospho-(1D-myo-inositol) + phosphate.

Identifier: GO:0102091
Synonyms: phosphatidylinositol-5-phosphate 5-phosphatase activity
Parent terms: is a phosphatidylinositol phosphate 5-phosphatase activity; is a phosphatidylinositol monophosphate phosphatase activity
Aspect: molecular function
Evidence codes: IBA biological aspect of ancestor; IEA electronic annotation

Genes annotated directly (2):
- PTPMT1 (protein tyrosine phosphatase, mitochondrial 1): enables, IBA; IEA
- SYNJ1 (synaptojanin 1): enables, IEA
